microRNA set: Chlamydial infection
Species: Homo sapiens
Database: miEAA, MNDR precursor

microRNAs (415):
hsa-mir-338 hsa-mir-154 hsa-mir-570 hsa-mir-1229 hsa-mir-302a hsa-mir-33b hsa-mir-301a hsa-mir-589 hsa-mir-147a hsa-mir-624 hsa-mir-614 hsa-mir-575 hsa-mir-425 hsa-mir-190a hsa-mir-636 hsa-mir-873 hsa-mir-612 hsa-mir-28 hsa-mir-222 hsa-mir-34c hsa-mir-211 hsa-mir-18a hsa-mir-384 hsa-mir-1322 hsa-mir-646
hsa-mir-938 hsa-mir-181d hsa-mir-520c hsa-mir-628 hsa-mir-143 hsa-mir-196b hsa-mir-619 hsa-mir-190b hsa-mir-20b hsa-mir-572 hsa-mir-3186 hsa-mir-483 hsa-mir-654 hsa-mir-4306 hsa-mir-548c hsa-mir-758 hsa-mir-302e hsa-mir-99b hsa-mir-369 hsa-mir-30a hsa-mir-215 hsa-mir-302f hsa-mir-569 hsa-mir-637 hsa-mir-765
hsa-let-7b hsa-mir-501 hsa-mir-484 hsa-mir-1915 hsa-mir-96 hsa-mir-216a hsa-mir-192 hsa-mir-29c hsa-mir-518c hsa-mir-582 hsa-mir-1228 hsa-mir-381 hsa-mir-148a hsa-mir-448 hsa-mir-539 hsa-mir-532 hsa-mir-935 hsa-mir-216b hsa-mir-602 hsa-mir-133b hsa-mir-125a hsa-mir-424 hsa-mir-149 hsa-mir-300 hsa-mir-663b
hsa-mir-17 hsa-mir-525 hsa-mir-638 hsa-mir-596 hsa-mir-642b hsa-mir-361 hsa-mir-642a hsa-mir-519c hsa-mir-517a hsa-mir-616 hsa-mir-335 hsa-mir-1246 hsa-mir-497 hsa-mir-942 hsa-mir-141 hsa-mir-365b hsa-mir-520g hsa-mir-490 hsa-mir-507 hsa-mir-583 hsa-mir-513c hsa-mir-1287 hsa-mir-517c hsa-mir-10a hsa-mir-544a
hsa-mir-593 hsa-mir-595 hsa-mir-200c hsa-mir-122 hsa-mir-885 hsa-mir-1179 hsa-mir-4257 hsa-mir-671 hsa-mir-139 hsa-mir-328 hsa-mir-552 hsa-mir-140 hsa-mir-520b hsa-mir-378e hsa-mir-1247 hsa-mir-27a hsa-mir-769 hsa-mir-25 hsa-mir-19a hsa-mir-605 hsa-mir-487b hsa-mir-298 hsa-mir-711 hsa-mir-202 hsa-mir-452
hsa-mir-505 hsa-mir-551a hsa-mir-27b hsa-mir-376b hsa-mir-184 hsa-mir-363 hsa-mir-2355 hsa-mir-659 hsa-mir-26b hsa-mir-510 hsa-mir-1293 hsa-mir-527 hsa-mir-371a hsa-mir-193a hsa-mir-487a hsa-mir-1471 hsa-mir-382 hsa-mir-132 hsa-mir-1260a hsa-mir-1181 hsa-mir-632 hsa-mir-657 hsa-mir-106a hsa-mir-647 hsa-mir-1299
hsa-mir-662 hsa-mir-520e hsa-mir-432 hsa-mir-1301 hsa-mir-574 hsa-mir-301b hsa-mir-495 hsa-mir-377 hsa-mir-372 hsa-mir-212 hsa-mir-1227 hsa-mir-183 hsa-mir-34b hsa-mir-661 hsa-mir-214 hsa-mir-18b hsa-mir-621 hsa-mir-454 hsa-mir-431 hsa-mir-1231 hsa-mir-208a hsa-mir-488 hsa-mir-492 hsa-mir-147b hsa-mir-323b
hsa-mir-520a hsa-mir-134 hsa-mir-221 hsa-mir-498 hsa-mir-375 hsa-mir-22 hsa-mir-148b hsa-mir-500a hsa-mir-520d hsa-mir-518b hsa-mir-362 hsa-mir-204 hsa-mir-526b hsa-mir-1180 hsa-mir-660 hsa-mir-633 hsa-mir-598 hsa-mir-500b hsa-mir-522 hsa-mir-367 hsa-mir-378a hsa-mir-33a hsa-mir-197 hsa-mir-152 hsa-mir-374a
hsa-mir-3148 hsa-mir-557 hsa-mir-874 hsa-mir-493 hsa-mir-650 hsa-mir-504 hsa-mir-340 hsa-mir-198 hsa-mir-658 hsa-mir-330 hsa-mir-1275 hsa-mir-206 hsa-mir-346 hsa-mir-1827 hsa-mir-376c hsa-mir-423 hsa-mir-3196 hsa-mir-561 hsa-mir-337 hsa-mir-592 hsa-mir-99a hsa-mir-409 hsa-mir-146b hsa-mir-98 hsa-mir-491
hsa-mir-3163 hsa-mir-520h hsa-mir-433 hsa-mir-302b hsa-mir-411 hsa-mir-324 hsa-mir-451a hsa-mir-1245a hsa-mir-137 hsa-mir-3151 hsa-mir-208b hsa-mir-744 hsa-mir-1305 hsa-mir-200b hsa-mir-126 hsa-mir-30b hsa-mir-564 hsa-mir-30e hsa-mir-1296 hsa-mir-373 hsa-mir-600 hsa-mir-508 hsa-mir-648 hsa-mir-224 hsa-mir-199b
hsa-mir-518f hsa-mir-365a hsa-mir-421 hsa-mir-630 hsa-mir-31 hsa-mir-1202 hsa-mir-15b hsa-mir-640 hsa-mir-325 hsa-mir-506 hsa-mir-1909 hsa-mir-449c hsa-mir-499b hsa-mir-410 hsa-mir-193b hsa-mir-20a hsa-mir-635 hsa-mir-1245b hsa-mir-608 hsa-mir-1469 hsa-mir-130b hsa-mir-151b hsa-mir-186 hsa-mir-144 hsa-mir-519e
hsa-mir-601 hsa-mir-145 hsa-mir-378g hsa-mir-1303 hsa-mir-150 hsa-mir-449b hsa-mir-217 hsa-mir-429 hsa-mir-188 hsa-mir-567 hsa-mir-1290 hsa-mir-655 hsa-mir-544b hsa-mir-127 hsa-mir-30d hsa-mir-524 hsa-mir-205 hsa-mir-708 hsa-mir-668 hsa-mir-323a hsa-mir-34a hsa-mir-383 hsa-mir-422a hsa-mir-571 hsa-mir-591
hsa-mir-187 hsa-mir-32 hsa-mir-545 hsa-mir-191 hsa-mir-622 hsa-let-7c hsa-mir-629 hsa-mir-542 hsa-mir-1236 hsa-mir-523 hsa-let-7e hsa-mir-181c hsa-mir-1207 hsa-mir-610 hsa-mir-378b hsa-mir-223 hsa-mir-378h hsa-mir-374b hsa-mir-146a hsa-let-7g hsa-mir-1286 hsa-mir-641 hsa-mir-3940 hsa-mir-513b hsa-let-7i
hsa-mir-627 hsa-mir-100 hsa-mir-29a hsa-mir-10b hsa-mir-519b hsa-mir-345 hsa-mir-1273c hsa-mir-302c hsa-mir-617 hsa-mir-302d hsa-mir-155 hsa-mir-499a hsa-mir-1183 hsa-mir-23b hsa-mir-378i hsa-mir-511 hsa-mir-297 hsa-mir-767 hsa-mir-1258 hsa-mir-182 hsa-mir-326 hsa-mir-503 hsa-mir-23a hsa-mir-518e hsa-mir-1266
hsa-mir-151a hsa-mir-2110 hsa-mir-449a hsa-mir-299 hsa-mir-296 hsa-mir-210 hsa-mir-718 hsa-mir-1249 hsa-mir-107 hsa-mir-663a hsa-mir-519d hsa-mir-675 hsa-mir-1297 hsa-mir-625 hsa-mir-2861 hsa-mir-455 hsa-mir-944 hsa-mir-339 hsa-mir-933 hsa-mir-584 hsa-mir-15a hsa-mir-590 hsa-mir-130a hsa-mir-142 hsa-mir-106b
hsa-mir-520f hsa-mir-1271 hsa-mir-136 hsa-mir-92b hsa-mir-494 hsa-mir-342 hsa-mir-489 hsa-let-7d hsa-mir-450b hsa-mir-320a hsa-mir-379 hsa-mir-185 hsa-mir-1224 hsa-mir-370 hsa-mir-195 hsa-mir-603 hsa-mir-766 hsa-mir-548b hsa-mir-95 hsa-mir-652 hsa-mir-21 hsa-mir-611 hsa-mir-378f hsa-mir-331 hsa-mir-451b
hsa-mir-135b hsa-mir-599 hsa-mir-200a hsa-mir-502 hsa-mir-760 hsa-mir-93 hsa-mir-1323 hsa-mir-922 hsa-mir-378c hsa-mir-320e hsa-mir-1256 hsa-mir-577 hsa-mir-1234 hsa-mir-485 hsa-mir-615
